Organism: Homo sapiens
Source: Harmonizome dataset TISSUES Text-mining Tissue Protein Expression Evidence Scores
Set type: tissue
Association: protein-tissue associations from automated text-mining of biomedical literature
Measurement: association by text-mining

Genes (455):
CHRD, OTX2, BMP4, MNX1, NOG, EVL, ELAPOR2, FGF1, FGF8, H2AC20, H2AC19, H2AC18, ZIC3, LHX1, GBX1, FOXH1, PITX2, SMAD5, SOX17, HOXB9, TBX6, ZCCHC24, RFTN2, FN1, EDF1,
FGF3, SOX3, SHH, HOXD1, MYOD1, WNT11, WNT1, TGFB1, WNT3, BMP2, PCDH18, CAMSAP2, NOTCH1, FOXM1, CDC42EP2, FOXD3, EOMES, EN2, SMAD2, H2AC14, H2AC7, H2AC12, H2AJ, SIX3, MACROH2A2,
H2AC17, CDC42SE1, H2AB1, H2AZ2, H2AB2, H2AC11, CDC42SE2, H2AC8, H2AC4, FRZB, ZIC2, CYP26A1, LRRN1, MACROH2A1, ISM1, FZD7, GMNN, FST, FOXB1, ELAPOR1, ACVR1B, MOSPD2, STRN3, ZNHIT2, PCDH8,
WNT8B, HOXB4, DKK1, FOXR1, IQGAP2, RIPPLY3, RBM24, HNF4A, HOXB1, PKD1L1, SMAD6, MRAS, PAX6, GATA2, FOXA2, VGLL1, H1-5, DMRTA2, PAX2, MECOM, ZIC1, ZNF84, VSX1, CNBP, VANGL2,
HHEX, KLF10, GATA5, LHX3, DAAM1, FEZF1, VGLL4, NKX3-2, FOXN2, GATM, SOX2, LDLRAD4, EVX2, PBX4, CDX4, WNT3A, GATA4, CRYBA4, MECR, WDR48, FZD1, ZBTB4, H1-2, GBX2, H2BC18,
H2BC26, KLF17, BMP7, H2BC9, SOX6, H2BC5, HESX1, PCDH11Y, H2BC1, LBX2, ALDH1A2, WEE2, SBK1, SGPL1, HSPA4, FGFR1, PCDH11X, H2BC7, H2BC4, CDH1, ZNF503, SFRP1, DSPP, HOXA1, MIRLET7A3,
DLL1, ARHGEF11, EEF1D, H1-0, DLX5, LZTS2, FZD5, BARHL2, DHRS3, OTOP1, CIRBP, SPIN1, FZD9, EIF4A3, FOXK2, MYF5, BMP1, CPEB3, GSC2, FEZF2, BMP8B, WNT2, HIPK1, EVX1, CTBP1,
LEFTY2, RFX3, FOXN3, SMAD7, SMURF1, BPTF, ECM1, DDX4, MSX1, MDK, KCTD15, H1-1, SPRY1, EXOSC10, ADA2, DPPA4, PUM1, REV3L, NKX1-1, MXD1, DPPA2, CRB3, FOXO6, LIN7C, HMX3,
SIX1, LEF1, PARD6B, ENOX1, PFDN4, SEMA6D, PUM2, WNT6, ZEB2, DYNC1LI1, H1-4, TUBA1A, UNCX, CTDSP2, DLX3, MMP21, TCEA1, OLFM1, SIX4, FOXK1, FGF9, HOXA9, MTSS1, WNT2B, SNW1,
SSR2, ACTC1, CER1, ALX1, AXIN1, YWHAE, FGF4, OTP, PFKFB4, EGOT, SLURP1, TBX2, CREB3L2, OTX1, NOVA1, FOXC1, MAP3K10, GRHL3, OLIG3, KREMEN1, SCPEP1, H3-7, TMPRSS13, H3-3A, H3-3B,
PRDM1, GAS7, FGFR2, CHD3, SEC61A1, ARTN, DNAJC15, GDF1, GCOM1, H1-10, CPEB1, FXR1, PARD3, MSC, EIF5, ARHGEF9, SOX1, TBX15, BEST2, FOXN4, PFKFB1, GPRC5A, SLC39A6, FRY, WNT8A,
ACVR2B, CDC42, FGF2, NUDC, IQGAP1, CRLF1, STRN, GPC4, EEF1A1P6, ERCC3, NANOS2, QRSL1, WEE1, NKX2-1, RANBP1, TOB1, MARK3, SMARCE1, TYR, ZNF85, ITGA3, FOXL1, GATA3, WNT9A, ITGB5,
RARG, SFRP2, TBX5, WNT16, CCNE1, SIAH2, POU5F1B, KRT84, EYA2, BUB3, PAX3, DMRT1, SURF1, FMN1, AMOT, FOXRED1, BMPER, H4C14, H4C4, H4C15, H4C12, H4C8, H4C9, H4C11, H4C5,
H4C2, H4C6, H4C1, H4C3, H4C16, H4C13, TBP, TBPL1, GLB1, MYC, FOXI1, PIWIL2, C1QA, ACVR1C, RTKN, HOXD3, TLE4, FGFR3, FOXA3, GRID2, PSMA2, TYRP1, MARCKSL1, GSC, MT-ATP8,
ACHE, HSPA8, POU3F3, TRAF4, PFKFB2, EEF1A1, RALB, FOXG1, MYL2, FZD10, NEUROD1, TLE5, FKBP10, ADAM19, MMP15, TSPAN1, GCAT, EN1, DLX4, SRC, UPF1, TERT, ILF3, EPHB3, ABCE1,
CALM2, CALM3, FZD8, CALM1, RALGDS, CASP5, OGA, OPN3, MYOCD, POU5F1, SLC39A8, MYCN, LIN28B, BAIAP2, TNKS, DDX47, ETV4, FGFR4, TGFBR3, ADAM22, ELAVL4, GDF11, ALDH1A3, NR6A1, HOXC6,
KDM6A, HOXB3, CGN, DLX6, CARD17P, HES6, CTSL, DUSP5, KRT83, HADHB, KDM6B, MIER1, LDB1, LHX6, JUP, ALPP, CASP2, SLC14A2, ALPG, HNF1B, DKK2, SMARCA4, MYH6, TBR1, AKAP12,
LHX2, MAPKAPK2, BEST1, FOXO4, LPL, PBX1, FOXO3, ARF6, ITGB1, CTNND1, RALA, EPHA4, ZKSCAN7, PFN1, EFNB2, NOTCH2NLA, NOTCH2, LST1, ENTPD5, ITGA5, SLC3A2, NDRG1, HEY1, TMEM11, TPM1,
CREBBP, WNT5A, MYEF2, ILK, SLC17A5

Gene list: gastrula
An early metazoan embryo in which the ectoderm, mesoderm, and endoderm are established either by invagination of the blastula (as in fish and amphibians) to form a multilayered cellular cup with a blastopore opening into the archenteron or by differentiation of the blastodisc (as in reptiles, birds, and mammals) and inward cellular migration. (BRENDA Tissue and Enzyme Source Ontology, BTO_0001403)
